Phenotype: decreased urine microalbumin level
Species: Mus musculus
Database: Mouse Genome Informatics, Mammalian Phenotype annotations of single-gene genotypes
Description: less than the normal amount of microalbumin in the urine
Identifier: MP:0002960
Synonyms: decreased microalbumin excretion; reduced microalbumin excretion
Parent terms: is a decreased urine protein level

Genes whose perturbation gives this phenotype (1):
- Hsd17b11 (hydroxysteroid (17-beta) dehydrogenase 11): Hsd17b11<tm1.1(KOMP)Vlcg>/Hsd17b11<tm1.1(KOMP)Vlcg>
